Organism: Bos taurus
Source: Gene Ontology annotations
Aspect: molecular function
Evidence codes: IEA electronic annotation

Genes annotated directly (1):
- AKR1D1 (aldo-keto reductase family 1 member D1): enables, IEA

GO term: Delta4-3-oxosteroid 5beta-reductase activity
Catalysis of the reaction: a 3-oxo-5beta-steroid + NADP+ = a 3-oxo-Delta(4)-steroid + H+ + NADPH. The enzyme from human efficiently catalyzes the reduction of progesterone, androstenedione, 17alpha-hydroxyprogesterone and testosterone to 5beta-reduced metabolites; it can also act on aldosterone, corticosterone and cortisol, but to a lesser extent. The bile acid intermediates 7alpha,12alpha-dihydroxy-4-cholesten-3- one and 7alpha-hydroxy-4-cholesten-3-one can also act as substrates.
Identifier: GO:0047787
Synonyms: 3-oxo-5beta-steroid:NADP+ delta4-oxidoreductase activity; 3-oxo-Delta(4)-steroid 5-beta-reductase activity; 3-oxo-Delta4-steroid 5beta-reductase activity; Delta4-3-oxosteroid 5-beta-reductase activity
Parent terms: is a enone reductase activity
